GO term: alpha-1,6-mannosylglycoprotein 2-beta-N-acetylglucosaminyltransferase activity
Species: Canis lupus familiaris
Database: Gene Ontology annotations
Description: Catalysis of the reaction: UDP-N-acetyl-D-glucosamine + alpha-D-mannosyl-1,6-(N-acetyl-beta-D-glucosaminyl-1,2-alpha-D-mannosyl-1,3)-beta-D-mannosyl-R = UDP + N-acetyl-beta-D-glucosaminyl-1,2-alpha-D-mannosyl-1,6-(N-acetyl-beta-D-glucosaminyl-1,2-alpha-D-mannosyl-1,3)-beta-D-mannosyl-R.
Identifier: GO:0008455
Synonyms: alpha-1,6-mannosylglycoprotein beta-1,2-N-acetylglucosaminyltransferase activity
Parent terms: is a acetylglucosaminyltransferase activity; is a catalytic activity, acting on a glycoprotein
Aspect: molecular function
Evidence codes: IBA biological aspect of ancestor; IEA electronic annotation

Genes annotated directly (1):
- MGAT2 (alpha-1,6-mannosyl-glycoprotein 2-beta-N-acetylglucosaminyltransferase): enables, IEA; IBA
